membrane protein ectodomain proteolysis (GO:0006509)
Mus musculus, miEAA, GO Annotations indirect mature

microRNAs (83):
mmu-let-7b-5p mmu-miR-101a-3p mmu-miR-101b-3p mmu-miR-1192 mmu-miR-1195 mmu-miR-1199-5p mmu-miR-124-3p mmu-miR-125a-5p mmu-miR-125b-5p mmu-miR-126a-3p mmu-miR-129-5p mmu-miR-136-5p mmu-miR-144-3p mmu-miR-148a-3p mmu-miR-148b-3p mmu-miR-149-5p mmu-miR-152-3p mmu-miR-15a-5p mmu-miR-17-5p mmu-miR-181a-5p mmu-miR-186-5p mmu-miR-1896 mmu-miR-1950 mmu-miR-195a-5p mmu-miR-199a-5p
mmu-miR-19b-3p mmu-miR-204-5p mmu-miR-211-5p mmu-miR-216b-5p mmu-miR-223-3p mmu-miR-24-3p mmu-miR-297a-5p mmu-miR-298-5p mmu-miR-29a-3p mmu-miR-29b-3p mmu-miR-29c-3p mmu-miR-301b-3p mmu-miR-3064-5p mmu-miR-3085-3p mmu-miR-3087-3p mmu-miR-3089-5p mmu-miR-30e-5p mmu-miR-3108-5p mmu-miR-324-3p mmu-miR-328-3p mmu-miR-338-5p mmu-miR-339-5p mmu-miR-340-5p mmu-miR-343 mmu-miR-344d-3p
mmu-miR-344e-3p mmu-miR-3470b mmu-miR-3471 mmu-miR-3473c mmu-miR-34b-5p mmu-miR-351-5p mmu-miR-362-5p mmu-miR-377-3p mmu-miR-3970 mmu-miR-410-3p mmu-miR-425-5p mmu-miR-466f-3p mmu-miR-466m-3p mmu-miR-466o-3p mmu-miR-466q mmu-miR-467f mmu-miR-495-3p mmu-miR-5101 mmu-miR-5124a mmu-miR-5135 mmu-miR-541-5p mmu-miR-669b-5p mmu-miR-669c-3p mmu-miR-669f-3p mmu-miR-672-3p
mmu-miR-692 mmu-miR-709 mmu-miR-758-3p mmu-miR-760-3p mmu-miR-7b-5p mmu-miR-802-5p mmu-miR-874-3p mmu-miR-9-5p
